# NADH dehydrogenase (ubiquinone) activity

Organism: Homo sapiens
Source: Gene Ontology annotations
Aspect: molecular function
Evidence codes: IBA biological aspect of ancestor; IDA direct assay; IEA electronic annotation; IMP mutant phenotype; NAS non-traceable author statement; TAS traceable author statement

Catalysis of the reaction: NADH + ubiquinone + 5 H+(in) = NAD+ + ubiquinol + 4 H+(out).

Genes annotated directly (41):
- NDUFB1 (NADH:ubiquinone oxidoreductase subunit B1): enables, TAS PMID:9425316; NAS PMID:9878551
- NDUFB5 (NADH:ubiquinone oxidoreductase subunit B5): enables, TAS PMID:9425316; NAS PMID:9878551
- NDUFC1 (NADH:ubiquinone oxidoreductase subunit C1): enables, TAS PMID:9425316; NAS PMID:9878551
- NDUFB3 (NADH:ubiquinone oxidoreductase subunit B3): enables, TAS PMID:9425316; NAS PMID:9878551
- NDUFA7 (NADH:ubiquinone oxidoreductase subunit A7): enables, NAS PMID:9878551
- NDUFB9 (NADH:ubiquinone oxidoreductase subunit B9): enables, TAS PMID:8661098; NAS PMID:9878551
- NDUFA5 (NADH:ubiquinone oxidoreductase subunit A5): enables, TAS PMID:9048877; NAS PMID:9878551
- NDUFA8 (NADH:ubiquinone oxidoreductase subunit A8): enables, TAS PMID:9860297; NAS PMID:9878551
- NDUFS1 (NADH:ubiquinone oxidoreductase core subunit S1): contributes to, IMP PMID:15824269; IMP PMID:16478720; IMP PMID:16870178; IBA | enables, IMP PMID:30879903; IMP PMID:31557978; NAS PMID:9878551; IEA
- NDUFA10 (NADH:ubiquinone oxidoreductase subunit A10): enables, NAS PMID:9878551; IEA
- MT-ND3 (mitochondrially encoded NADH dehydrogenase 3): enables, IMP PMID:25118196; NAS PMID:3921850; IEA; IBA
- NDUFA9 (NADH:ubiquinone oxidoreductase subunit A9): enables, NAS PMID:8486360; NAS PMID:9878551
- NDUFB2 (NADH:ubiquinone oxidoreductase subunit B2): enables, NAS PMID:9878551
- COXFA4 (cytochrome c oxidase associated subunit FA4): enables, TAS PMID:9352085; NAS PMID:9878551
- NDUFA3 (NADH:ubiquinone oxidoreductase subunit A3): enables, NAS PMID:9878551
- NDUFS6 (NADH:ubiquinone oxidoreductase subunit S6): enables, NAS PMID:9647766; NAS PMID:9878551
- NDUFS7 (NADH:ubiquinone oxidoreductase core subunit S7): enables, IMP PMID:17275378; NAS PMID:9878551; IEA; IBA
- NDUFS2 (NADH:ubiquinone oxidoreductase core subunit S2): contributes to, IMP PMID:22036843; IMP PMID:30922174; IBA; IEA | enables, IMP PMID:28031252; NAS PMID:9647766; NAS PMID:9878551; IEA
- NDUFA1 (NADH:ubiquinone oxidoreductase subunit A1): enables, TAS PMID:10200266; NAS PMID:9878551
- MT-ND4L (mitochondrially encoded NADH 4L dehydrogenase): enables, IDA PMID:28844695; IDA PMID:29915388; NAS PMID:3921850; IEA
- NDUFB6 (NADH:ubiquinone oxidoreductase subunit B6): enables, TAS PMID:9760212; NAS PMID:9878551
- MT-ND4 (mitochondrially encoded NADH dehydrogenase 4): enables, IMP PMID:15250827; NAS PMID:3921850; IMP PMID:8344246; IMP PMID:8644732; 1 more
- NDUFC2 (NADH:ubiquinone oxidoreductase subunit C2): enables, NAS PMID:9878551
- NDUFA2 (NADH:ubiquinone oxidoreductase subunit A2): enables, NAS PMID:9878551
- MT-ND2 (mitochondrially encoded NADH dehydrogenase 2): enables, IMP PMID:16996290; NAS PMID:3921850; NAS PMID:9475751; IEA; 1 more
- NDUFB4 (NADH:ubiquinone oxidoreductase subunit B4): enables, NAS PMID:9878551
- NDUFV1 (NADH:ubiquinone oxidoreductase core subunit V1): enables, IDA PMID:28844695; NAS PMID:8288251; NAS PMID:9878551; IEA
- NDUFS5 (NADH:ubiquinone oxidoreductase subunit S5): enables, NAS PMID:10070614; NAS PMID:9878551
- NDUFS3 (NADH:ubiquinone oxidoreductase core subunit S3): contributes to, IMP PMID:30140060 | enables, IMP PMID:14729820; NAS PMID:9647766; NAS PMID:9878551; IEA
- NDUFS8 (NADH:ubiquinone oxidoreductase core subunit S8): contributes to, IMP PMID:9837812 | enables, IMP PMID:22499348; NAS PMID:9878551; IEA
- MT-ND5 (mitochondrially encoded NADH dehydrogenase 5): contributes to, IEA | enables, IMP PMID:15250827; NAS PMID:3921850; IEA
- MT-ND1 (mitochondrially encoded NADH dehydrogenase 1): enables, IMP PMID:1959619; NAS PMID:3921850; IEA
- NDUFA12 (NADH:ubiquinone oxidoreductase subunit A12): enables, NAS PMID:10830904
- NDUFV3 (NADH:ubiquinone oxidoreductase subunit V3): enables, TAS PMID:9344673; NAS PMID:9878551
- NDUFA6 (NADH:ubiquinone oxidoreductase subunit A6): enables, TAS PMID:9345899; NAS PMID:9878551
- NDUFB10 (NADH:ubiquinone oxidoreductase subunit B10): enables, NAS PMID:9878551
- NDUFS4 (NADH:ubiquinone oxidoreductase subunit S4): contributes to, IMP PMID:15038602; IMP PMID:16870178 | enables, IMP PMID:16478720
- MT-ND6 (mitochondrially encoded NADH dehydrogenase 6): enables, IMP PMID:14595656; IMP PMID:8644732; IEA
- NDUFB7 (NADH:ubiquinone oxidoreductase subunit B7): enables, IMP PMID:33502047; NAS PMID:9878551
- NDUFV2 (NADH:ubiquinone oxidoreductase core subunit V2): contributes to, IMP PMID:12754703 | enables, IDA PMID:28844695; NAS PMID:9570948; NAS PMID:9878551; IEA
- NDUFB8 (NADH:ubiquinone oxidoreductase subunit B8): enables, NAS PMID:9878551

Complexes and other annotated entities (1):
- Mitochondrial respiratory chain complex I: enables, NAS PMID:30030361

Identifier: GO:0008137
Synonyms: ubiquinone reductase activity
Parent terms: is a NADH dehydrogenase activity; is a electron transfer activity; is a proton transmembrane transporter activity; is a oxidoreduction-driven active transmembrane transporter activity; is a oxidoreductase activity, acting on NAD(P)H, quinone or similar compound as acceptor; is a active monoatomic ion transmembrane transporter activity
